Organism: Mus musculus
Source: Enrichr library MGI Mammalian Phenotype 2017
Set type: genes associated with a phenotype

Genes (31):
- Eda (ectodysplasin-A)
- Csf1 (colony stimulating factor 1 (macrophage))
- Spry2 (sprouty RTK signaling antagonist 2)
- Rspo2 (R-spondin 2)
- Pax9 (paired box 9)
- Clcn5 (chloride channel, voltage-sensitive 5)
- Bcl11b (B cell leukemia/lymphoma 11B)
- Col10a1 (collagen, type X, alpha 1)
- Osr2 (odd-skipped related 2)
- Stag1 (STAG1 cohesin complex component)
- Sim2 (single-minded family bHLH transcription factor 2)
- Lama5 (laminin, alpha 5)
- Map3k11 (mitogen-activated protein kinase kinase kinase 11)
- Amelx (amelogenin, X-linked)
- Fuz (fuzzy planar cell polarity protein)
- Lrp6 (low density lipoprotein receptor-related protein 6)
- Ctsk (cathepsin K)
- Gja1 (gap junction protein, alpha 1)
- Lrp4 (low density lipoprotein receptor-related protein 4)
- Irf6 (interferon regulatory factor 6)
- Chst14 (carbohydrate sulfotransferase 14)
- Nectin1 (nectin cell adhesion molecule 1)
- Sp6 (trans-acting transcription factor 6)
- Alpl (alkaline phosphatase, liver/bone/kidney)
- Nf2 (neurofibromin 2)
- Mmp14 (matrix metallopeptidase 14 (membrane-inserted))
- Runx2 (runt related transcription factor 2)
- Nfic (nuclear factor I/C)
- Barx1 (BarH-like homeobox 1)
- Nkx2-3 (NK2 homeobox 3)
- Alkbh1 (alkB homolog 1, histone H2A dioxygenase)

Gene list: MP:0000116 abnormal tooth development
